GO term: histone reader activity
Species: Xenopus laevis
Database: Gene Ontology annotations
Description: A chromatin adaptor activity that brings together a protein and a specific form of histone, either modified by a post-translational modification, or the unmodified form. Histone readers have roles in many processes, including in centromere function or in modulating the accessibility of cis-regulatory regions to the transcription machinery.
Identifier: GO:0140566
Synonyms: histone reader
Parent terms: is a chromatin-protein adaptor activity
Child terms with annotated genes: histone H3 reader activity (14); histone H4 reader activity (3)
Aspect: molecular function
Evidence codes: IDA direct assay; ISS sequence or structural similarity

Genes annotated directly (2):
- brd9.L (bromodomain containing 9 L homeolog): enables, ISS
- dnmt1.L (DNA methyltransferase 1 L homeolog): enables, IDA PMID:26774338

Further genes annotated to more specific terms (16):
baz2a.L, dnmt1.S, fmr1.L, fmr1.S, lrwd1.L, mbtd1.L, pwwp2a.S, rag2.S, setdb1.L, suv39h1.L, tdrd3.L, tp53bp1.L, uhrf1.S, zmynd11.L, zmynd11.S, zmynd8.S
